N-acetylglucosaminylphosphatidylinositol deacetylase activity
Xenopus laevis, Gene Ontology annotations

Catalysis of the reaction: N-acetyl-D-glucosaminylphosphatidylinositol + H2O = D-glucosaminylphosphatidylinositol + acetate. This reaction is the second step of the biosynthesis of glycosylphosphatidylinositol (GPI), used to anchor various eukaryotic proteins to the cell-surface membrane.

Identifier: GO:0000225
Parent terms: is a hydrolase activity, acting on carbon-nitrogen (but not peptide) bonds, in linear amides; is a deacetylase activity
Aspect: molecular function
Evidence codes: IEA electronic annotation

Genes annotated directly (1):
- pigl.L (phosphatidylinositol glycan anchor biosynthesis class L L homeolog): enables, IEA
